amyotrophic neuralgia
Rattus norvegicus, Rat Genome Database disease ontology annotations

A brachial plexus neuropathy that is characterized by acute, recurrent episodes of brachial plexus neuropathy with muscle weakness and atrophy preceded by severe pain in the affected arm, and that has material basis in heterozygous mutation in the SEPT9 gene on chromosome 17q25.

Identifier: DOID:10383
Synonyms: amyotrophic neuralgias; hereditary neuralgic amyotrophies; hereditary neuralgic amyotrophy; hereditary neuralgic amyotrophy (HNA); neuralgic amyotrophies; neuralgic amyotrophy
Parent terms: is a autosomal dominant disease; is a brachial plexus neuropathy; is a Neuralgia
Evidence codes: ISO sequence orthology

Genes annotated directly (1):
- Septin9 (septin 9): ISO from ClinVar PMID:16186812
